Organism: Mus musculus
Source: Mouse Genome Informatics, Mammalian Phenotype annotations of single-gene genotypes

Genes whose perturbation gives this phenotype (7):
- Shh (sonic hedgehog signaling molecule): Shh<tm1Amc>/Shh<tm1Amc> PMID:9768363
- Nkx2-1 (NK2 homeobox 1): Nkx2-1<tm1Shk>/Nkx2-1<tm1Shk> PMID:10208743
- Tcf21 (transcription factor 21): Tcf21<tm1Jrt>/Tcf21<tm1Jrt> PMID:10572052
- Itga3 (integrin alpha 3): Itga3<tm1Jak>/Itga3<tm1Jak> PMID:8951069
- Mycn (Mycn proto-oncogene, bHLH transcription factor): Mycn<tm1Knd>/Mycn<tm1Knd> PMID:8404543; Mycn<tm1Par>/Mycn<tm1Par> PMID:1459449; Mycn<tm1Jrt>/Mycn<tm1Par> PMID:8287798
- Fgf10 (fibroblast growth factor 10): Fgf10<tm1Wss>/Fgf10<tm1Wss> PMID:9784490; Fgf10<tm1Ska>/Fgf10<Tg(Myl3-lacZ)24Buck> PMID:15800000
- Hoxa5 (homeobox A5): Hoxa5<tm1Rob>/Hoxa5<tm1Rob> PMID:9441679

Phenotype: impaired branching involved in bronchus morphogenesis
partial or complete failure of the process in which the branched structure of the bronchus is generated and organized
Identifier: MP:0011028
Parent terms: is a abnormal branching involved in bronchus morphogenesis
